Organism: Macaca mulatta
Source: Gene Ontology annotations
Aspect: biological process
Evidence codes: IEA electronic annotation

Genes annotated directly: involved in, IEA (4):
- GPR15 (G protein-coupled receptor 15)
- MSN (moesin)
- GNAI1 (G protein subunit alpha i1)
- S1PR1 (sphingosine-1-phosphate receptor 1)

Further genes annotated to more specific terms (15):
- CCR6 (C-C motif chemokine receptor 6)
- F11R (F11 receptor)
- CXCL10 (C-X-C motif chemokine ligand 10)
- LOC106995376 (CD99 antigen)
- ITGAL (integrin subunit alpha L)
- CD99 (CD99 molecule)
- CXCL11 (C-X-C motif chemokine ligand 11)
- CCR2 (C-C motif chemokine receptor 2)
- PLEC (plectin)
- XG (Xg glycoprotein)
- GPR183 (G protein-coupled receptor 183)
- SLC12A2 (solute carrier family 12 member 2)
- CCL3 (chemokine (C-C motif) ligand 3)
- CXCL16 (C-X-C motif chemokine ligand 16)
- CCL26 (C-C motif chemokine ligand 26)

GO term: T cell migration
The movement of a T cell within or between different tissues and organs of the body.
Identifier: GO:0072678
Synonyms: T lymphocyte migration; T-cell migration; T-lymphocyte migration
Parent terms: is a lymphocyte migration
Child terms with annotated genes: T cell chemotaxis (9); thymocyte migration (1); T cell extravasation (5)
